microRNA set: RNASEL
Species: Homo sapiens
Database: miEAA, miRTarBase mature

microRNAs (22):
hsa-miR-335-5p, hsa-miR-16-5p, hsa-miR-153-5p, hsa-miR-4480, hsa-miR-524-5p, hsa-miR-3925-5p, hsa-miR-192-3p, hsa-miR-409-3p, hsa-miR-1250-3p, hsa-miR-8070, hsa-miR-4756-3p, hsa-miR-579-3p, hsa-miR-29a-3p, hsa-miR-664b-3p, hsa-miR-215-5p, hsa-miR-192-5p, hsa-miR-5696, hsa-miR-15a-5p, hsa-miR-4776-3p, hsa-miR-3919, hsa-miR-520d-5p, hsa-miR-589-5p
